Set: Carpal Tunnel Syndrome
Species: Homo sapiens
Database: Harmonizome dataset DisGeNET Gene-Disease Associations
Description: OMIM mapping confirmed by DO. [SN]. (Human Disease Ontology, DOID_12169)
Link: https://www.disgenet.org/browser/0/1/0/C0007286
Set type: disease
Association: gene-disease associations curated from genetic association studies
Measurement: genetic association by data aggregation from genome-wide association and other genetic association studies

Genes (82):
SULT1A4 HSPA9 TTLL5 VEGFA UMPS TGFBR1 AEBP1 CALCR GHR PTGS2 ELK3 B2M HDAC4 GSTP1 SMAD6 CASP8 SLC6A2 MMP9 ABCD1 PDGFRB PDGFRA MIP HLA-DPA1 TGFB1 ADAMTS5
ADAMTS17 INTU ESR1 AMH EFEMP1 NT5E CHPT1 ERCC8 HLA-DRB3 MT-CO2 ROS1 MPZ CSH1 IL1RN CSH2 FAP CCL2 MMP3 ADAMTS10 GSTK1 MMP10 IL1B SEMG1 ALB HLA-DPB1
GSTT1 CYP19A1 ACE HPGDS VDR COL5A1 COMT SEMA5B IL6R SULT1A3 SLCO6A1 PSMD9 MAPK3 MMP1 EPHB1 GSTM1 TNC NDUFB2 DHDDS OLR1 TTR AOC1 IGF1 LTBP1 PMP22
CCN2 SERPINE1 ACAN COL11A1 AKT1 BGN PGR
